Vwa7
Mus musculus, miEAA, miRTarBase mature

microRNAs (5):
mmu-miR-1195, mmu-miR-3066-5p, mmu-miR-3088-3p, mmu-miR-3089-5p, mmu-miR-453
